methyclothiazide
Homo sapiens, DSigDB

Evidence: PubChem bioassay activity

Targets (1):
- NFE2L2 (NFE2 like bZIP transcription factor 2): Ratio Potency (uM) 21.9567 uM; Potency 26.6011 uM
